Gene list: FBXW5
Species: Homo sapiens
Database: Harmonizome dataset Pathway Commons Protein-Protein Interactions
Description: F-box and WD repeat domain containing 5. This gene encodes a member of the F-box protein family, members of which are characterized by an approximately 40 amino acid motif, the F-box. The F-box proteins constitute one of the four subunits of ubiquitin protein ligase complex called SCFs (SKP1-cullin-F-box), which function in phosphorylation-dependent ubiquitination. The F-box proteins are divided into three classes: Fbws containing WD-40 domains, Fbls containing leucine-rich repeats, and Fbxs containing either different protein-protein interaction modules or no recognizable motifs. The protein encoded by this gene contains WD-40 domains, in addition to an F-box motif, so it belongs to the Fbw class. Alternatively spliced transcript variants encoding distinct isoforms have been identified for this gene, however, they were found to be nonsense-mediated mRNA decay (NMD) candidates, hence not represented. [provided by RefSeq, Jul 2008] (NCBI Entrez Gene Database, 54461)
Link: http://www.ncbi.nlm.nih.gov/gene/54461
Set type: interacting protein
Association: protein-protein associations from low-throughput or high-throughput protein-protein interaction data
Measurement: association by data aggregation

Genes (46):
BMPR1B, CDC20, COL11A2, COPS4, CUL1, CUL3, CUL4A, DDB1, DLC1, EPS8, FAM168A, GPS1, HSP90AA1, HSP90AB1, KRTAP4-12, MAP3K7, MDFI, MYB, NEDD8, NLK, NRF1, OPTN, PDHA1, PKN2, PLK4,
POLR1C, RBX1, REST, RPS27A, S100B, SASS6, SKP1, SMAD1, SURF2, TGFBR1, TIPE1, TSC1, TSC2, UBC, UBE2R2, UBXN1, USP12, WDR20, WDR48, YWHAB, YWHAH
